Glioma
Homo sapiens, Human Phenotype Ontology gene annotations

The presence of a glioma, which is a neoplasm of the central nervous system originating from a glial cell (astrocytes or oligodendrocytes).

Identifier: HP:0009733
Parent terms: is a Neuroepithelial neoplasm; is a Abnormal glial cell morphology; is a Malignant neoplasm of the central nervous system
Child terms with annotated genes: Ependymoma (17); Astrocytoma (25); Optic nerve glioma (6); Cerebellar glioma (1); Brainstem glioma (1); Glioblastoma multiforme (24); Oligodendroglioma (2)

Genes with this phenotype in their diseases (5):
- CHEK2 (checkpoint kinase 2): Li-Fraumeni syndrome 2 (OMIM:609265)
- NBN (nibrin): Nijmegen breakage syndrome (OMIM:251260); Nijmegen breakage syndrome (ORPHA:647, occasional)
- NF1 (neurofibromin 1): neurofibromatosis type 1 (OMIM:162200, 2/2); 17q11 microdeletion syndrome (ORPHA:97685, occasional)
- NF2 (NF2, moesin-ezrin-radixin like (MERLIN) tumor suppressor): Full NF2-related schwannomatosis (ORPHA:637, very rare)
- SMO (smoothened, frizzled class receptor): congenital hypothalamic hamartoma syndrome (OMIM:241800)

Further genes annotated to more specific terms (43):
- APC (APC regulator of Wnt signaling pathway)
- APC2 (APC regulator of Wnt signaling pathway 2)
- ATM (ATM serine/threonine kinase)
- BMPR1A (bone morphogenetic protein receptor type 1A)
- BORCS8 (BLOC-1 related complex subunit 8)
- BRCA2 (BRCA2 DNA repair associated)
- CCM2 (CCM2 scaffold protein)
- CDKN1B (cyclin dependent kinase inhibitor 1B)
- CDKN2A (cyclin dependent kinase inhibitor 2A)
- CDKN2B (cyclin dependent kinase inhibitor 2B)
- EPCAM (epithelial cell adhesion molecule)
- ERBB2 (erb-b2 receptor tyrosine kinase 2)
- FGFR1 (fibroblast growth factor receptor 1)
- IDH1 (isocitrate dehydrogenase (NADP(+)) 1)
- IDH2 (isocitrate dehydrogenase (NADP(+)) 2)
- IFNG (interferon gamma)
- KRAS (KRas proto-oncogene, GTPase)
- KRIT1 (KRIT1 ankyrin repeat containing)
- MDM2 (MDM2 proto-oncogene)
- MEN1 (menin 1)
- MLH1 (mutL homolog 1)
- MSH2 (mutS homolog 2)
- MSH3 (mutS homolog 3)
- MSH6 (mutS homolog 6)
- MUTYH (mutY DNA glycosylase)
- NPAT (nuclear protein, coactivator of histone transcription)
- NSD1 (nuclear receptor binding SET domain protein 1)
- PDCD10 (programmed cell death 10)
- PIK3CA (phosphatidylinositol-4,5-bisphosphate 3-kinase catalytic subunit alpha)
- PMS1 (PMS1 homolog 1, mismatch repair system component)
- PMS2 (PMS1 homolog 2, mismatch repair system component)
- POLD1 (DNA polymerase delta 1, catalytic subunit)
- POLE (DNA polymerase epsilon, catalytic subunit)
- PTEN (phosphatase and tensin homolog)
- RPS20 (ribosomal protein S20)
- SEMA4A (semaphorin 4A)
- SETBP1 (SET binding protein 1)
- SPRED1 (sprouty related EVH1 domain containing 1)
- TGFBR2 (transforming growth factor beta receptor 2)
- TP53 (tumor protein p53)
- TSC1 (TSC complex subunit 1)
- TSC2 (TSC complex subunit 2)
- ZFTA (zinc finger translocation associated)
